Transcription factor: Smc1a (structural maintenance of chromosomes 1A)
Organism: Mus musculus
Source: TFLink, small- and large-scale evidence (part 4 of 5)

Targets, continued:
Pbx3, Pbx4, Pbxip1, Pcbd1, Pcbd2, Pcbp1, Pcbp2, Pcbp3, Pcbp4, Pcca, Pccb, Pcdh1, Pcdh10, Pcdh12, Pcdh15, Pcdh17, Pcdh18, Pcdh19, Pcdh7, Pcdh8, Pcdh9, Pcdha1, Pcdha10, Pcdha11, Pcdha12,
Pcdha2, Pcdha3, Pcdha4, Pcdha4b, Pcdha5, Pcdha6, Pcdha7, Pcdha8, Pcdha9, Pcdhac1, Pcdhb1, Pcdhb10, Pcdhb11, Pcdhb12, Pcdhb13, Pcdhb14, Pcdhb15, Pcdhb16, Pcdhb18, Pcdhb19, Pcdhb2, Pcdhb20, Pcdhb21, Pcdhb22, Pcdhb3,
Pcdhb4, Pcdhb5, Pcdhb6, Pcdhb7, Pcdhb8, Pcdhb9, Pcdhga1, Pcdhga10, Pcdhga11, Pcdhga12, Pcdhga2, Pcdhga3, Pcdhga4, Pcdhga5, Pcdhga6, Pcdhga7, Pcdhga8, Pcdhga9, Pcdhgb1, Pcdhgb2, Pcdhgb4, Pcdhgb5, Pcdhgb6, Pcdhgb7, Pcdhgc3,
Pcdhgc4, Pcdhgc5, Pced1a, Pced1b, Pcf11, Pcgf1, Pcgf2, Pcgf3, Pcgf5, Pcgf6, Pcid2, Pcif1, Pck2, Pclaf, Pclo, Pcm1, Pcmt1, Pcmtd1, Pcmtd2, Pcna, Pcnp, Pcnt, Pcnx1, Pcnx2, Pcnx3,
Pcnx4, Pcolce, Pcolce2, Pcp2, Pcp4, Pcp4l1, Pcsk1n, Pcsk2, Pcsk4, Pcsk5, Pcsk6, Pcsk7, Pctp, Pcx, Pcyox1, Pcyox1l, Pcyt1a, Pcyt1b, Pcyt2, Pdap1, Pdcd1, Pdcd10, Pdcd11, Pdcd1lg2, Pdcd2,
Pdcd2l, Pdcd4, Pdcd5, Pdcd6, Pdcd6ip, Pdcd7, Pdcl, Pdcl2, Pdcl3, Pde10a, Pde11a, Pde12, Pde1a, Pde1b, Pde1c, Pde3b, Pde4a, Pde4b, Pde4c, Pde4d, Pde4dip, Pde5a, Pde6d, Pde6g, Pde6h,
Pde7a, Pde7b, Pde8a, Pde8b, Pde9a, Pdf, Pdgfa, Pdgfb, Pdgfc, Pdgfd, Pdgfra, Pdgfrl, Pdha1, Pdhb, Pdhx, Pdia2, Pdia3, Pdia4, Pdia5, Pdia6, Pdik1l, Pdk1, Pdk2, Pdk3, Pdk4,
Pdlim1, Pdlim2, Pdlim3, Pdlim4, Pdlim5, Pdlim7, Pdp1, Pdp2, Pdpk1, Pdpn, Pdpr, Pdrg1, Pds5a, Pds5b, Pdss1, Pdss2, Pdxdc1, Pdxk, Pdxp, Pdyn, Pdzd11, Pdzd2, Pdzd4, Pdzd7, Pdzd8,
Pdzd9, Pdzk1, Pdzk1ip1, Pdzph1, Pdzrn3, Pdzrn4, Pea15a, Peak1, Pear1, Pebp1, Pecam1, Pecr, Peds1, Pef1, Peg10, Peg12, Peli1, Peli2, Peli3, Pelo, Pelp1, Pemt, Penk, Pepd, Pepf,
Per1, Per2, Per3, Perm1, Perp, Pes1, Pet100, Pet117, Pex1, Pex10, Pex11a, Pex11b, Pex11g, Pex12, Pex13, Pex14, Pex16, Pex26, Pex3, Pex5, Pex5l, Pex6, Pex7, Pf4, Pfas,
Pfdn1, Pfdn2, Pfdn4, Pfdn5, Pfdn6, Pfkfb1, Pfkfb2, Pfkfb3, Pfkfb4, Pfkl, Pfkm, Pfkp, Pfn1, Pfn2, Pfn3, Pfn4, Pfpl, Pgam1, Pgam2, Pgam5, Pgap1, Pgap2, Pgap3, Pgap4, Pgap6,
Pgbd1, Pgbd5, Pgc, Pgd, Pgf, Pgghg, Pggt1b, Pgk1, Pgls, Pglyrp1, Pglyrp2, Pgm2, Pgm2l1, Pgm3, Pgm5, Pgp, Pgpep1, Pgpep1l, Pgr, Pgrmc1, Pgrmc2, Pgs1, Phactr1, Phactr2, Phactr3,
Phactr4, Phax, Phb1, Phb2, Phc2, Phc3, Pheta1, Pheta2, Phf1, Phf10, Phf11, Phf12, Phf13, Phf14, Phf19, Phf2, Phf20, Phf20l1, Phf21a, Phf21b, Phf23, Phf24, Phf3, Phf5a, Phf6,
Phf7, Phf8, Phgdh, Phip, Phka1, Phka2, Phkb, Phkg1, Phkg2, Phlda1, Phlda2, Phlda3, Phldb1, Phldb2, Phldb3, Phlpp1, Phlpp2, Phospho1, Phospho2, Phox2a, Phox2b, Phpt1, Phrf1, Phtf1, Phtf2,
Phxr2, Phyh, Phyhd1, Phyhip, Phyhipl, Phykpl, Pi16, Pi4k2a, Pi4k2b, Pi4ka, Pi4kb, Pianp, Pias1, Pias2, Pias3, Pias4, Pibf1, Picalm, Pick1, Pid1, Pidd1, Pierce2, Piezo1, Piezo2, Pif1,
Piga, Pigb, Pigc, Pigf, Pigg, Pigh, Pigk, Pigl, Pigm, Pign, Pigo, Pigp, Pigq, Pigs, Pigt, Pigu, Pigv, Pigw, Pigx, Pigyl, Pigz, Pih1d1, Pih1d2, Pik3ap1, Pik3c2a,
Pik3c2b, Pik3c2g, Pik3c3, Pik3ca, Pik3cb, Pik3cd, Pik3cg, Pik3ip1, Pik3r1, Pik3r2, Pik3r3, Pik3r4, Pik3r5, Pikfyve, Pilra, Pilrb1, Pilrb2, Pim2, Pim3, Pimreg, Pin1, Pin4, Pink1, Pinlyp, Pinx1,
Pip4k2a, Pip4k2b, Pip4k2c, Pip4p1, Pip4p2, Pip5k1a, Pip5k1b, Pip5k1c, Pip5kl1, Pipox, Pir, Pirt, Pisd, Pithd1, Pitpna, Pitpnb, Pitpnc1, Pitpnm1, Pitpnm2, Pitpnm3, Pitrm1, Pitx1, Pitx2, Pitx3, Piwil1,
Piwil2, Pja1, Pja2, Pjvk, Pkd1, Pkd1l2, Pkd1l3, Pkd2, Pkd2l2, Pkdcc, Pkdrej, Pkhd1, Pkhd1l1, Pkia, Pkib, Pkig, Pklr, Pkm, Pkmyt1, Pkn1, Pkn2, Pkn3, Pknox1, Pknox2, Pkp1,
Pkp2, Pkp3, Pkp4, Pla1a, Pla2g12a, Pla2g12b, Pla2g15, Pla2g1b, Pla2g2c, Pla2g2d, Pla2g4a, Pla2g4c, Pla2g4e, Pla2g4f, Pla2g5, Pla2g6, Pla2g7, Pla2r1, Plaa, Plaat1, Plaat3, Plaat5, Plac8, Plac8l1, Plag1,
Plagl1, Plagl2, Plat, Plau, Plaur, Plbd1, Plbd2, Plcb1, Plcb2, Plcb3, Plcb4, Plcd1, Plcd3, Plcd4, Plce1, Plcg1, Plcg2, Plch1, Plch2, Plcl1, Plcl2, Plcxd1, Plcxd2, Pld1, Pld2,
Pld3, Pld4, Pld5, Pld6, Plec, Plek, Plek2, Plekha1, Plekha2, Plekha3, Plekha4, Plekha5, Plekha6, Plekha7, Plekha8, Plekhb1, Plekhb2, Plekhd1, Plekhf1, Plekhf2, Plekhg1, Plekhg2, Plekhg3, Plekhg4, Plekhg5,
Plekhg6, Plekhh1, Plekhh2, Plekhh3, Plekhj1, Plekhm1, Plekhm2, Plekhm3, Plekho1, Plekho2, Plekhs1, Plg, Plgrkt, Plin2, Plin3, Plin4, Plin5, Plk1, Plk2, Plk3, Plk4, Plk5, Plod1, Plod2, Plod3,
Plp2, Plpbp, Plpp1, Plpp2, Plpp3, Plpp4, Plpp5, Plpp6, Plpp7, Plppr1, Plppr2, Plppr3, Plppr4, Plppr5, Plrg1, Pls1, Pls3, Plscr1, Plscr1l1, Plscr2, Plscr3, Plscr5, Pltp, Plvap, Plxdc1,
Plxdc2, Plxna1, Plxna2, Plxna3, Plxna4, Plxnb1, Plxnb2, Plxnb3, Plxnc1, Plxnd1, Pm20d1, Pm20d2, Pmaip1, Pmel, Pmepa1, Pmf1, Pmis2, Pml, Pmm1, Pmm2, Pmp22, Pmpca, Pmpcb, Pms1, Pms2,
Pmvk, Pnck, Pnisr, Pnkd, Pnkp, Pnldc1, Pnliprp2, Pnma1, Pnma2, Pnma5, Pnma8a, Pnma8b, Pnmt, Pnn, Pno1, Pnp, Pnp2, Pnpla1, Pnpla2, Pnpla3, Pnpla5, Pnpla6, Pnpla7, Pnpla8, Pnpo,
Pnpt1, Pnrc1, Pnrc2, Poc1a, Poc1b, Poc5, Podn, Podnl1, Podxl, Podxl2, Pof1b, Pofut1, Pofut2, Pofut4, Pogk, Poglut1, Poglut2, Poglut3, Pogz, Pola1, Pola2, Polb, Pold1, Pold2, Pold3,
Pold4, Poldip2, Poldip3, Pole, Pole2, Pole3, Pole4, Polg, Polg2, Polh, Poli, Polk, Poll, Polm, Poln, Polq, Polr1a, Polr1b, Polr1c, Polr1d, Polr1e, Polr1f, Polr1g, Polr1h, Polr1has,
Polr2a, Polr2b, Polr2c, Polr2d, Polr2e, Polr2f, Polr2h, Polr2i, Polr2j, Polr2k, Polr2l, Polr2m, Polr3a, Polr3b, Polr3c, Polr3d, Polr3e, Polr3f, Polr3g, Polr3gl, Polr3h, Polr3k, Polrmt, Pom121, Pom121l2,
Pomc, Pomgnt1, Pomgnt2, Pomk, Pomp, Pomt1, Pomt2, Pon1, Pon2, Pon3, Pop1, Pop4, Pop5, Pop7, Popdc1, Popdc2, Popdc3, Por, Porcn, Postn, Pot1a, Pot1b, Pou2af3, Pou2f1, Pou2f2,
Pou3f2, Pou3f3, Pou4f1, Pou4f2, Pou4f3, Pou5f1, Pou5f2, Pou6f1, Ppa1, Ppa2, Ppan, Ppara, Ppard, Ppargc1a, Ppargc1b, Ppat, Ppbp, Ppcdc, Ppcs, Ppdpf, Ppef2, Ppfia1, Ppfia2, Ppfia3, Ppfia4,
Ppfibp1, Ppfibp2, Pphln1, Ppia, Ppib, Ppic, Ppid, Ppie, Ppif, Ppig, Ppih, Ppil1, Ppil2, Ppil3, Ppil4, Ppil6, Ppip5k1, Ppip5k2, Ppl, Ppm1a, Ppm1b, Ppm1d, Ppm1e, Ppm1f, Ppm1g,
Ppm1h, Ppm1j, Ppm1k, Ppm1l, Ppm1m, Ppm1n, Ppme1, Ppox, Ppp1ca, Ppp1cb, Ppp1cc, Ppp1r10, Ppp1r11, Ppp1r12a, Ppp1r12b, Ppp1r12c, Ppp1r13b, Ppp1r13l, Ppp1r14a, Ppp1r14b, Ppp1r14c, Ppp1r14d, Ppp1r15a, Ppp1r15b, Ppp1r16a,
Ppp1r16b, Ppp1r18, Ppp1r1a, Ppp1r1c, Ppp1r2, Ppp1r21, Ppp1r26, Ppp1r35, Ppp1r36, Ppp1r36dn, Ppp1r37, Ppp1r3b, Ppp1r3c, Ppp1r3d, Ppp1r3e, Ppp1r3f, Ppp1r42, Ppp1r7, Ppp1r8, Ppp1r9a, Ppp1r9b, Ppp2ca, Ppp2cb, Ppp2r1a, Ppp2r1b,
Ppp2r2a, Ppp2r2b, Ppp2r2c, Ppp2r2d, Ppp2r3a, Ppp2r3c, Ppp2r3d, Ppp2r5a, Ppp2r5b, Ppp2r5c, Ppp2r5d, Ppp2r5e, Ppp3ca, Ppp3cb, Ppp3cc, Ppp3r1, Ppp4c, Ppp4r1, Ppp4r2, Ppp4r3a, Ppp4r3b, Ppp4r4, Ppp5c, Ppp6c, Ppp6r1,
Ppp6r3, Pprc1, Ppt1, Ppt2, Pptc7, Ppwd1, Ppy, Pqbp1, Pradc1, Praf2, Prag1, Pram1, Pramel12, Pramel14, Pramel25, Prap1, Prc1, Prcc, Prcd, Prcp, Prdm1, Prdm10, Prdm11, Prdm14, Prdm15,
Prdm16, Prdm2, Prdm4, Prdm5, Prdm6, Prdm8, Prdm9, Prdx1, Prdx2, Prdx3, Prdx4, Prdx5, Prdx6, Preb, Prelid1, Prelid2, Prelid3a, Prelid3b, Prelp, Prep, Prepl, Prex1, Prex2, Prf1, Prg4,
Prickle1, Prickle2, Prickle3, Prickle4, Prim1, Prim2, Prima1, Primpol, Prkaa1, Prkaa2, Prkab1, Prkab2, Prkaca, Prkacb, Prkag1, Prkag2, Prkag3, Prkar1a, Prkar1b, Prkar2a, Prkar2b, Prkca, Prkcb, Prkcd, Prkce,
Prkcg, Prkch, Prkci, Prkcq, Prkcsh, Prkcz, Prkd2, Prkd3, Prkdc, Prkg1, Prkg2, Prkn, Prkra, Prkrip1, Prkx, Prl2b1, Prl2c3, Prl3a1, Prl3d2, Prl4a1, Prl5a1, Prl6a1, Prlhr, Prlr, Prm2,
Prmt2, Prmt3, Prmt5, Prmt6, Prmt7, Prmt8, Prmt9, Prn, Prnd, Prnp, Prob1, Proc, Proca1, Procr, Prodh, Prodh2, Prokr1, Prokr2, Prom1, Prom2, Prop1, Prorp, Prorsd1, Pros1, Proser1,
Proser2, Proser3, Prox1, Prox2, Proz, Prpf18, Prpf19, Prpf3, Prpf31, Prpf38a, Prpf38b, Prpf39, Prpf4, Prpf40a, Prpf40b, Prpf4b, Prpf6, Prpf8, Prph, Prph2, Prps1, Prps1l3, Prpsap1, Prpsap2, Prr11,
Prr12, Prr13, Prr14, Prr14l, Prr15, Prr15l, Prr16, Prr18, Prr19, Prr23a1, Prr23a2, Prr23a3, Prr27, Prr29, Prr3, Prr30, Prr33, Prr36, Prr5, Prr5l, Prr7, Prrc1, Prrc2a, Prrc2b, Prrc2c,
Prrg1, Prrg2, Prrg3, Prrg4, Prrt1, Prrt1b, Prrt2, Prrt3, Prrt4, Prrx1, Prrx2, Prss12, Prss16, Prss1l, Prss23, Prss27, Prss32, Prss33, Prss35, Prss36, Prss38, Prss41, Prss42, Prss44, Prss46,
Prss48, Prss50, Prss52, Prss57, Prss59, Prss8, Prtg, Prtn3, Prune1, Prune2, Prx, Prxl2a, Prxl2b, Prxl2c, Psap, Psat1, Psca, Psd, Psd2, Psd3, Psd4, Psen1, Psen2, Psenen, Psg16,
Psg17, Psg19, Psip1, Pskh1, Psma1, Psma2, Psma3, Psma4, Psma5, Psma6, Psma7, Psma8, Psmb1, Psmb10, Psmb11, Psmb2, Psmb3, Psmb4, Psmb5, Psmb6, Psmb7, Psmb8, Psmb9, Psmc1, Psmc2,
Psmc3, Psmc3ip, Psmc4, Psmc5, Psmc6, Psmd1, Psmd10, Psmd11, Psmd12, Psmd13, Psmd14, Psmd2, Psmd3, Psmd4, Psmd5, Psmd6, Psmd7, Psmd8, Psmd9, Psme1, Psme2, Psme3, Psme3ip1, Psme4, Psmf1,
Psmg1, Psmg2, Psmg3, Psmg4, Psors1c2, Pspc1, Psph, Pspn, Psrc1, Pstk, Pstpip1, Pstpip2, Ptafr, Ptbp1, Ptbp2, Ptbp3, Ptcd1, Ptcd2, Ptcd3, Ptch1, Ptch2, Ptchd3, Ptchd4, Ptdss1, Ptdss2,
Pten, Pter, Ptf1a, Ptgdr, Ptgdr2, Ptger1, Ptger2, Ptger3, Ptger4, Ptges, Ptges2, Ptges3, Ptges3l, Ptgfr, Ptgfrn, Ptgir, Ptgis, Ptgr1, Ptgr2, Ptgr3, Ptgs1, Ptgs2, Pth, Pth1r, Pth2r,
Pthlh, Ptk2, Ptk2b, Ptk7, Ptma, Ptms, Ptn, Ptov1, Ptp4a1, Ptp4a2, Ptp4a3, Ptpa, Ptpdc1, Ptpn1, Ptpn11, Ptpn12, Ptpn13, Ptpn14, Ptpn18, Ptpn2, Ptpn20, Ptpn21, Ptpn22, Ptpn23, Ptpn3,
Ptpn4, Ptpn5, Ptpn6, Ptpn7, Ptpn9, Ptpra, Ptprc, Ptprcap, Ptprd, Ptpre, Ptprf, Ptprg, Ptprj, Ptprk, Ptprm, Ptprn, Ptprn2, Ptpro, Ptprr, Ptprs, Ptpru, Ptprz1, Ptrh1, Ptrh2, Ptrhd1,
Pts, Pttg1, Pttg1ip, Pttg1ip2, Ptx3, Ptx4, Puf60, Pum1, Pum2, Pum3, Pura, Purb, Purg, Pus1, Pus10, Pus3, Pus7, Pus7l, Pusl1, Pvalb, Pvr, Pwp1, Pwp2, Pwwp2a, Pwwp2b,
Pwwp3a, Pwwp3b, Pxdc1, Pxk, Pxmp2, Pxmp4, Pxn, Pxt1, Pxylp1, Pycard, Pycr1, Pycr2, Pycr3, Pygb, Pygl, Pygm, Pygo1, Pygo2, Pym1, Pyroxd1, Pyroxd2, Pyurf, Qars1, Qdpr, Qki,
Qng1, Qpctl, Qprt, Qrfpr, Qrfprl, Qrich1, Qrich2, Qrsl1, Qser1, Qsox1, Qsox2, Qtgal, Qtman, Qtrt1, Qtrt2, R3hcc1, R3hcc1l, R3hdm1, R3hdm2, R3hdm4, Rab10, Rab11a, Rab11b, Rab11fip1, Rab11fip2,
Rab11fip3, Rab11fip4, Rab11fip5, Rab12, Rab13, Rab14, Rab15, Rab17, Rab18, Rab1a, Rab1b, Rab20, Rab21, Rab22a, Rab23, Rab24, Rab25, Rab26, Rab27a, Rab27b, Rab28, Rab29, Rab2a, Rab2b, Rab30,
Rab31, Rab32, Rab33b, Rab34, Rab35, Rab36, Rab37, Rab38, Rab39a, Rab39b, Rab3a, Rab3b, Rab3c, Rab3d, Rab3gap1, Rab3gap2, Rab3il1, Rab3ip, Rab40b, Rab40c, Rab42, Rab43, Rab44, Rab4a, Rab4b,
Rab5a, Rab5b, Rab5c, Rab5if, Rab6a, Rab6b, Rab7, Rab7b, Rab8a, Rab8b, Rab9, Rabac1, Rabep1, Rabep2, Rabepk, Rabgap1, Rabgap1l, Rabgef1, Rabggta, Rabggtb, Rabif, Rabl2, Rabl3, Rabl6, Rac1,
Rac2, Rac3, Racgap1, Rack1, Rad1, Rad17, Rad18, Rad21, Rad23a, Rad23b, Rad50, Rad51, Rad51ap1, Rad51b, Rad51c, Rad51d, Rad52, Rad54b, Rad54l, Rad54l2, Rad9a, Rad9b, Radil, Rae1, Raet1d,
Raet1e, Raf1, Rag1, Rai1, Rai14, Rai2, Rala, Ralb, Ralbp1, Ralgapa1, Ralgapa2, Ralgapb, Ralgds, Ralgps1, Ralgps2, Raly, Ramac, Ramacl, Ramp1, Ramp2, Ramp3, Ran, Ranbp1, Ranbp10, Ranbp17,
Ranbp2, Ranbp3, Ranbp3l, Ranbp6, Ranbp9, Rangap1, Rangrf, Rap1a, Rap1b, Rap1gap, Rap1gap2, Rap1gds1, Rap2a, Rap2b, Rap2c, Rapgef1, Rapgef2, Rapgef3, Rapgef4, Rapgef6, Rapgefl1, Raph1, Rapsn, Rara, Rarb,
Rarg, Rarres1, Rars1, Rars2, Rasa1, Rasa2, Rasa3, Rasa4, Rasal1, Rasal2, Rasal3, Rasd1, Rasd2, Rasef, Rasgef1a, Rasgef1b, Rasgef1c, Rasgrf1, Rasgrf2, Rasgrp1, Rasgrp2, Rasgrp3, Rasgrp4, Rasl10a, Rasl10b,
Rasl11a, Rasl11b, Rasl12, Rasl2-9, Rassf1, Rassf10, Rassf2, Rassf3, Rassf4, Rassf5, Rassf6, Rassf7, Rassf8, Rassf9, Raver1, Raver2, Rax, Rb1, Rb1cc1, Rbak, Rbbp4, Rbbp5, Rbbp6, Rbbp7, Rbbp8,
Rbbp8nl, Rbbp9, Rbck1, Rbfa, Rbfox2, Rbfox3, Rbis, Rbks, Rbl1, Rbl2, Rbm10, Rbm11, Rbm12, Rbm12b1, Rbm12b2, Rbm14, Rbm15, Rbm15b, Rbm17, Rbm18, Rbm19, Rbm20, Rbm22, Rbm24, Rbm25,
Rbm26, Rbm27, Rbm28, Rbm3, Rbm33, Rbm34, Rbm38, Rbm39, Rbm4, Rbm41, Rbm42, Rbm43, Rbm44, Rbm45, Rbm46, Rbm47, Rbm48, Rbm4b, Rbm5, Rbm6, Rbm7, Rbm8a, Rbms1, Rbms2, Rbms3,
Rbmx, Rbmx2, Rbmxl1, Rbmxl2, Rbp3, Rbp7, Rbpj, Rbpjl, Rbpms, Rbpms2, Rbsn, Rbx1, Rc3h1, Rc3h2, Rcan1, Rcan2, Rcan3, Rcbtb1, Rcbtb2, Rcc1, Rcc1l, Rcc2, Rccd1, Rce1, Rchy1,
Rcl1, Rcn1, Rcn2, Rcn3, Rcor1, Rcor2, Rcor3, Rcsd1, Rdh1, Rdh10, Rdh11, Rdh12, Rdh13, Rdh14, Rdh16f1, Rdh19, Rdh5, Rdh9, Rdm1, Rdx, Rec114, Rec8, Reck, Recql, Recql4,
Recql5, Reep1, Reep2, Reep3, Reep4, Reep5, Reep6, Reg1, Reg2, Reg3d, Rela, Relb, Relch, Rell1, Rell2, Reln, Relt, Rem1, Rem2, Ren1, Renbp, Rep15, Repin1, Reps1, Reps2,
Rer1, Rere, Rerg, Resf1, Rest, Ret, Retreg1, Retreg2, Retreg3, Retsat, Rev1, Rev3l, Rex1bd, Rexo1, Rexo2, Rexo4, Rexo5, Rfc1, Rfc2, Rfc3, Rfc4, Rfc5, Rfesd, Rffl, Rfk,
Rflna, Rflnb, Rfng, Rfpl4b, Rft1, Rftn1, Rftn2, Rfwd3, Rfx1, Rfx2, Rfx3, Rfx4, Rfx5, Rfx6, Rfx7, Rfx8, Rfxank, Rfxap, Rgcc, Rgl1, Rgl2, Rgl3, Rgma, Rgmb, Rgp1,
Rgs1, Rgs10, Rgs11, Rgs12, Rgs14, Rgs16, Rgs17, Rgs18, Rgs19, Rgs2, Rgs20, Rgs22, Rgs3, Rgs4, Rgs6, Rgs7, Rgs7bp, Rgs8, Rgs9, Rgs9bp, Rgsl1, Rhag, Rhbdd1, Rhbdd2, Rhbdd3,
Rhbdf1, Rhbdf2, Rhbdl1, Rhbdl2, Rhbdl3, Rhbg, Rhcg, Rhd, Rheb, Rhebl1, Rhno1, Rho, Rhoa, Rhob, Rhobtb1, Rhobtb2, Rhobtb3, Rhoc, Rhod, Rhof, Rhog, Rhoh, Rhoj, Rhoq, Rhot1,
Rhot2, Rhou, Rhov, Rhox10, Rhox6, Rhpn1, Rhpn2, Ribc1, Ribc2, Ric1, Ric3, Ric8a, Ric8b, Rictor, Rida, Rif1, Rigi, Riiad1, Rilp, Rilpl1, Rilpl2, Rimbp2, Rimkla, Rimklb, Rims1,
Rims2, Rims3, Rin1, Rin2, Rin3, Ring1, Rint1, Riok1, Riok2, Riok3, Riox1, Riox2, Ripk1, Ripk2, Ripk4, Ripor1, Ripor2, Ripor3, Ripply1, Ripply2, Ripply3, Rit1, Rita1, Rlf, Rlim,
Rln1, Rmc1, Rmdn1, Rmdn2, Rmdn3, Rmi1, Rmi2, Rmnd1, Rmnd5a, Rmnd5b, Rmp64, Rnase1, Rnase10, Rnase4, Rnaseh1, Rnaseh2a, Rnaseh2b, Rnaseh2c, Rnasek, Rnasel, Rnaset2a, Rnaset2b, Rnd1, Rnd2, Rnd3,
Rnf10, Rnf103, Rnf11, Rnf111, Rnf112, Rnf113a1, Rnf113a2, Rnf114, Rnf115, Rnf121, Rnf122, Rnf123, Rnf125, Rnf126, Rnf128, Rnf13, Rnf130, Rnf135, Rnf138, Rnf139, Rnf14, Rnf141, Rnf144a, Rnf144b, Rnf145,
Rnf146, Rnf149, Rnf150, Rnf151, Rnf152, Rnf157, Rnf166, Rnf167, Rnf168, Rnf169, Rnf17, Rnf170, Rnf181, Rnf182, Rnf183, Rnf185, Rnf187, Rnf19a, Rnf19b, Rnf2, Rnf20, Rnf207, Rnf208, Rnf212, Rnf213,
Rnf214, Rnf215, Rnf216, Rnf217, Rnf220, Rnf224, Rnf225, Rnf227, Rnf24, Rnf25, Rnf26, Rnf31, Rnf32, Rnf34, Rnf38, Rnf39, Rnf4, Rnf40, Rnf41, Rnf43, Rnf44, Rnf5, Rnf6, Rnf7, Rnf7l,
Rnf8, Rnft1, Rnft2, Rngtt, Rnh1, Rnls, Rnmt, Rnpc3, Rnpep, Rnpepl1, Rnps1, Ro60, Robo1, Robo2, Robo3, Robo4, Rock1, Rock2, Rogdi, Rom1, Romo1, Ropn1, Ropn1l, Ror1, Ror2,
Rora, Rorb, Rorc, Rp1, Rp2, Rp9, Rpa1, Rpa3, Rpain, Rpap1, Rpap2, Rpap3, Rpe, Rpf1, Rpf2, Rpgr, Rpgrip1, Rpgrip1l, Rph3a, Rph3al, Rpia, Rpl10, Rpl10a, Rpl10l, Rpl11,
Rpl12, Rpl13, Rpl13a, Rpl14, Rpl15, Rpl17, Rpl18, Rpl18a, Rpl19, Rpl21, Rpl22, Rpl22l1, Rpl23, Rpl23a, Rpl24, Rpl26, Rpl27, Rpl27a, Rpl27rt, Rpl28, Rpl29, Rpl3, Rpl30, Rpl31, Rpl32,
Rpl34, Rpl35, Rpl35a, Rpl36, Rpl36a, Rpl37, Rpl37a, Rpl38, Rpl39, Rpl4, Rpl41, Rpl5, Rpl6, Rpl7, Rpl7a, Rpl7l1, Rpl8, Rpl9, Rpl9-ps6, Rplp0, Rplp1, Rplp2, Rpn1, Rpn2, Rpp14,
Rpp21, Rpp25, Rpp25l, Rpp30, Rpp38, Rpp40, Rprd1a, Rprd1b, Rprd2, Rprm, Rprml, Rps10, Rps11, Rps12, Rps13, Rps14, Rps15, Rps15a, Rps16, Rps17, Rps18, Rps19, Rps19bp1, Rps2, Rps20,
Rps21, Rps23, Rps23rg1, Rps24, Rps25, Rps26, Rps27, Rps27a, Rps27l, Rps28, Rps29, Rps3, Rps3a1, Rps4x, Rps5, Rps6, Rps6ka1, Rps6ka2, Rps6ka3, Rps6ka4, Rps6ka5, Rps6ka6, Rps6kb1, Rps6kb2, Rps6kc1,
Rps6kl1, Rps7, Rps8, Rps9, Rpsa, Rptn, Rptor, Rpusd1, Rpusd2, Rpusd3, Rpusd4, Rrad, Rraga, Rragb, Rragc, Rragd, Rras, Rras2, Rrbp1, Rreb1, Rrh, Rrm1, Rrm2, Rrm2b, Rrn3,
Rrp1, Rrp12, Rrp15, Rrp1b, Rrp36, Rrp7a, Rrp8, Rrp9, Rrs1, Rsad1, Rsad2, Rsbn1, Rsbn1l, Rsf1, Rsl1, Rsl1d1, Rsl24d1, Rsph1, Rsph3a, Rsph3b, Rsph4a, Rsph6a, Rsph9, Rspo1, Rspo2,
Rspo4, Rspry1, Rsrc1, Rsrc2, Rsrp1, Rsu1, Rtca, Rtcb, Rtel1, Rtf1, Rtf2, Rtkn, Rtkn2, Rtl4, Rtl5, Rtl6, Rtl8b, Rtl9, Rtn1, Rtn2, Rtn3, Rtn4, Rtn4ip1, Rtn4r, Rtn4rl1,
Rtn4rl2, Rtp2, Rtp4, Rtraf, Rttn, Rubcn, Rubcnl, Rufy1, Rufy2, Rufy3, Rufy4, Rundc1, Rundc3a, Rundc3b, Runx1t1, Runx2, Runx3, Rusc1, Rusc2, Rusf1, Ruvbl1, Ruvbl2, Rwdd1, Rwdd2a, Rwdd2b,
Rwdd3, Rwdd4a, Rxfp1, Rxfp2, Rxfp3, Rxra, Rxrb, Rxrg, Rxylt1, Rybp, Ryk, Ryr1, Ryr2, Ryr3, S100a1, S100a10, S100a11, S100a13, S100a14, S100a16, S100a2, S100a3, S100a4, S100a5, S100a6,
S100a9, S100b, S100pbp, S1pr1, S1pr2, S1pr3, S1pr4, S1pr5, Saa3, Saal1, Sac3d1, Sack1a, Sack1b, Sack1c, Sack1d, Sack1e, Sack1f, Sack1g, Sack1h, Sacm1l, Sacs, Sae1, Safb, Safb2, Sag,
Sall2, Sall4, Samd1, Samd10, Samd11, Samd12, Samd13, Samd14, Samd15, Samd4, Samd5, Samd7, Samd8, Samd9l, Samhd1, Samm50, Samsn1, Samt2b, Samtor, Sanbr, Sap25, Sap30, Sap30bp, Sap30l, Sapcd1,
Sapcd2, Sar1a, Sar1b, Saraf, Sardh, Sarm1, Sarnp, Sars1, Sars2, Sart1, Sart3, Sash1, Sash3, Sass6, Sat1, Satb1, Satb2, Sav1, Saxo1, Saxo2, Saxo4, Saxo5, Saxo6, Saysd1, Sbds,
Sbf1, Sbf2, Sbk1, Sbk2, Sbno1, Sbno2, Sbpl, Sbspon, Sc5d, Scaf1, Scaf11, Scaf4, Scaf8, Scai, Scamp1, Scamp2, Scamp3, Scamp4, Scamp5, Scand1, Scap, Scara3, Scara5, Scarb1, Scarb2,
Sccpdh, Scd1, Scd2, Scfd1, Scfd2, Scg2, Scg3, Scg5, Scgb1c1, Scgb2b27, Scgb3a1, Scgn, Schip1, Scin, Sclt1, Scly, Scmh1, Scml2, Scml4, Scn1a, Scn1b, Scn2a, Scn3a, Scn3b, Scn4b,
Scn5a, Scn8a, Scn9a, Scnm1, Scnn1a, Scnn1b, Scnn1g, Sco1, Sco2, Scoc, Scp2, Scpep1, Scpppq1, Scrib, Scrn1, Scrn2, Scrn3, Scrt1, Scrt2, Sct, Scube1, Scube2, Scube3, Scx, Scyl1,
Scyl2, Scyl3, Sdad1, Sdc1, Sdc2, Sdc3, Sdc4, Sdcbp, Sdccag8, Sde2, Sdf2, Sdf4, Sdha, Sdhaf2, Sdhaf3, Sdhaf4, Sdhb, Sdhc, Sdhd, Sdk1, Sdk2, Sdr39u1, Sdr42e1, Sdr9c7, Sds,
Sec11a, Sec11c, Sec13, Sec14l1, Sec14l2, Sec14l3, Sec14l4, Sec14l5, Sec16a, Sec16b, Sec22a, Sec22b, Sec22c, Sec23a, Sec23b, Sec23ip, Sec24a, Sec24b, Sec24c, Sec24d, Sec31a, Sec31b, Sec61a1, Sec61a2, Sec61b,
Sec61g, Sec62, Sec63, Secisbp2, Secisbp2l, Sectm1b, Seh1l, Sel1l, Sel1l3, Sele, Selenbp1, Selenof, Selenoh, Selenoi, Selenok, Selenom, Selenon, Selenoo, Selenop, Selenos, Selenot, Selenov, Selenow, Sell, Selp,
Selplg, Sem1, Sema3a, Sema3b, Sema3c, Sema3d, Sema3e, Sema3f, Sema3g, Sema4a, Sema4b, Sema4c, Sema4d, Sema4f, Sema4g, Sema5a, Sema5b, Sema6a, Sema6b, Sema6c, Sema6d, Sema7a, Semp2l1, Senp1, Senp2,
Senp3, Senp5, Senp6, Senp7, Senp8, Sephs1, Sephs2, Sepsecs, Septin1, Septin10, Septin11, Septin2, Septin3, Septin4, Septin5, Septin6, Septin7, Septin8, Septin9, Serac1, Serbp1, Serf1, Serf2, Sergef, Serhl,
Serinc1, Serinc3, Serinc4, Serinc5, Serp1, Serp2, Serpina3f, Serpina3i, Serpinb10, Serpinb12, Serpinb1a, Serpinb2, Serpinb3a, Serpinb3b, Serpinb3c, Serpinb5, Serpinb6a, Serpinb6b, Serpinb6c, Serpinb8, Serpinb9, Serpinb9b, Serpine1, Serpine2, Serpinf1,
Serping1, Serpinh1, Serpini1, Sertad1, Sertad2, Sertad3, Sertad4, Sertm1, Sesn1, Sesn2, Sesn3, Sestd1, Set, Setbp1, Setd1a, Setd1b, Setd2, Setd3, Setd5, Setd6, Setd7, Setdb2, Setmar, Setx, Sez6,
Sez6l, Sez6l2, Sf1, Sf3a1, Sf3a2, Sf3a3, Sf3b1, Sf3b2, Sf3b3, Sf3b4, Sf3b6, Sfi1, Sfmbt1, Sfmbt2, Sfn, Sfpq, Sfr1, Sfrp1, Sfrp2, Sfrp4, Sfswap, Sft2d1, Sft2d2, Sfta2, Sftpb,
Sfxn1, Sfxn2, Sfxn3, Sfxn4, Sfxn5, Sgca, Sgcb, Sgcd, Sgce, Sgcz, Sgf29, Sgip1, Sgk1, Sgk3, Sgms1, Sgms2, Sgo1, Sgo2, Sgo2b, Sgpl1, Sgpp1, Sgpp2, Sgsh, Sgsm1, Sgsm2,
Sgsm3, Sgta, Sgtb, Sh2b1, Sh2b2, Sh2b3, Sh2d3c, Sh2d5, Sh2d6, Sh3bgr, Sh3bgrl, Sh3bgrl2, Sh3bgrl3, Sh3bp1, Sh3bp2, Sh3bp4, Sh3bp5, Sh3bp5l, Sh3d19, Sh3gl1, Sh3gl2, Sh3gl3, Sh3glb1, Sh3glb2, Sh3kbp1,
Sh3pxd2a, Sh3pxd2b, Sh3rf1, Sh3rf2, Sh3rf3, Sh3tc1, Sh3tc2, Sh3yl1, Shank1, Shank2, Shank3, Sharpin, Shb, Shbg, Shc1, Shc2, Shc3, Shc4, Shcbp1, Shcbp1l, Shd, She, Shf, Shfl, Shisa2,
Shisa3, Shisa4, Shisa5, Shisa7, Shisa8, Shisa9, Shisal1, Shisal2a, Shisal2b, Shkbp1, Shld1, Shld2, Shmt1, Shmt2, Shoc2, Shox2, Shpk, Shprh, Shq1, Shroom1, Shroom2, Shroom3, Shroom4, Shtn1, Siae,
Siah1a, Siah1b, Siah2, Sidt2, Sigirr, Siglec1, Siglec15, Siglec5, Siglece, Sigmar1, Sik1, Sik2, Sik3, Sike1, Sil1, Sim1, Sim2, Simc1, Sin3a, Sin3b, Sinhcaf, Sipa1, Sipa1l1, Sipa1l2, Sipa1l3,
Sir2l1, Siral2, Sirpa, Sirpd, Sirt1, Sirt2, Sirt3, Sirt4, Sirt5, Sirt6, Sirt7, Sis, Sit1, Siva1, Six1, Six2, Six3, Six4, Six5, Six6, Ska1, Ska2, Ska3, Skap1, Skap2,
Ski, Skic2, Skic3, Skic8, Skida1, Skil, Skint10, Skint11, Skor1, Skp1, Skp2, Sla, Sla2, Slain1, Slain2, Slamf1, Slamf6, Slamf8, Slamf9, Slbp, Slc10a3, Slc10a4, Slc10a6, Slc10a7, Slc11a1,
Slc11a2, Slc12a2, Slc12a3, Slc12a4, Slc12a5, Slc12a6, Slc12a7, Slc12a8, Slc12a9, Slc13a2, Slc13a3, Slc13a4, Slc13a5, Slc14a1, Slc15a1, Slc15a2, Slc15a3, Slc15a4, Slc15a5, Slc16a1, Slc16a10, Slc16a11, Slc16a12, Slc16a13, Slc16a14,
Slc16a3, Slc16a5, Slc16a6, Slc16a8, Slc16a9, Slc17a5, Slc17a6, Slc17a7, Slc17a9, Slc18a3, Slc18b1, Slc19a1, Slc19a2, Slc19a3, Slc1a1, Slc1a2, Slc1a3, Slc1a4, Slc1a5, Slc1a6, Slc20a1, Slc20a2, Slc22a1, Slc22a12, Slc22a15,
Slc22a16, Slc22a17, Slc22a20, Slc22a21, Slc22a23, Slc22a4, Slc22a5, Slc23a1, Slc23a2, Slc23a3, Slc23a4, Slc24a1, Slc24a2, Slc24a3, Slc24a4, Slc24a5, Slc25a1, Slc25a10, Slc25a11, Slc25a12, Slc25a13, Slc25a14, Slc25a15, Slc25a16, Slc25a17,
Slc25a19, Slc25a20, Slc25a21, Slc25a22, Slc25a23, Slc25a24, Slc25a25, Slc25a26, Slc25a27, Slc25a28, Slc25a29, Slc25a3, Slc25a30, Slc25a31, Slc25a32, Slc25a33, Slc25a34, Slc25a35, Slc25a36, Slc25a38, Slc25a39, Slc25a4, Slc25a40, Slc25a42, Slc25a43,
Slc25a44, Slc25a45, Slc25a46, Slc25a5, Slc25a51, Slc25a53, Slc26a11, Slc26a2, Slc26a5, Slc26a6, Slc26a7, Slc26a8, Slc26a9, Slc27a1, Slc27a2, Slc27a3, Slc27a4, Slc27a6, Slc28a2, Slc28a3, Slc29a1, Slc29a2, Slc29a3, Slc29a4, Slc2a1,
Slc2a10, Slc2a12, Slc2a13, Slc2a3, Slc2a4, Slc2a5, Slc2a6, Slc2a7, Slc2a8, Slc2a9, Slc30a1, Slc30a10, Slc30a2, Slc30a3, Slc30a4, Slc30a5, Slc30a6, Slc30a7, Slc30a9, Slc31a1, Slc31a2, Slc33a1, Slc33a2, Slc34a2, Slc34a3,
Slc35a1, Slc35a2, Slc35a3, Slc35a4, Slc35a5, Slc35b1, Slc35b2, Slc35b3, Slc35b4, Slc35c1, Slc35d1, Slc35d2, Slc35d3, Slc35e1, Slc35e2, Slc35e3, Slc35e4, Slc35f1, Slc35f2, Slc35f3, Slc35f4, Slc35f5, Slc35f6, Slc35g1, Slc35h1,
Slc36a1, Slc36a3, Slc36a4, Slc37a1, Slc37a2, Slc37a3, Slc37a4, Slc38a1, Slc38a10, Slc38a11, Slc38a12, Slc38a2, Slc38a3, Slc38a4, Slc38a6, Slc38a7, Slc38a8, Slc38a9, Slc39a1, Slc39a10, Slc39a11, Slc39a12, Slc39a13, Slc39a14, Slc39a3,
Slc39a4, Slc39a5, Slc39a6, Slc39a7, Slc39a8, Slc39a9, Slc3a1, Slc3a2, Slc40a1, Slc41a1, Slc41a2, Slc41a3, Slc43a1, Slc43a2, Slc43a3, Slc44a1, Slc44a2, Slc44a3, Slc44a4, Slc45a1, Slc45a3, Slc45a4, Slc46a1, Slc46a2, Slc46a3,
Slc47a1, Slc47a2, Slc48a1, Slc49a3, Slc49a4, Slc4a10, Slc4a11, Slc4a1ap, Slc4a2, Slc4a3, Slc4a4, Slc4a5, Slc4a7, Slc4a8, Slc4a9, Slc50a1, Slc51a, Slc52a2, Slc52a3, Slc5a11, Slc5a3, Slc5a4a, Slc5a5, Slc5a6, Slc5a7,
Slc5a8, Slc5a9, Slc60a1, Slc60a2a, Slc60a2b, Slc60a2c, Slc61a1, Slc66a1, Slc66a2, Slc66a3, Slc67a1, Slc67a2, Slc68a1, Slc68a2, Slc6a1, Slc6a11, Slc6a12, Slc6a13, Slc6a15, Slc6a16, Slc6a17, Slc6a19, Slc6a2, Slc6a20a, Slc6a20b,
Slc6a21, Slc6a4, Slc6a5, Slc6a6, Slc6a8, Slc6a9, Slc71a2, Slc72a1, Slc75a1, Slc7a1, Slc7a10, Slc7a11, Slc7a13, Slc7a15, Slc7a2, Slc7a3, Slc7a4, Slc7a5, Slc7a6, Slc7a6os, Slc7a7, Slc7a8, Slc7a9, Slc8a1, Slc8a2,
Slc8a3, Slc8b1, Slc9a1, Slc9a2, Slc9a3, Slc9a4, Slc9a5, Slc9a6, Slc9a7, Slc9a8, Slc9a9, Slc9b1, Slc9b2, Slc9d1, Slco1a4, Slco1a6, Slco1b2, Slco1c1, Slco2a1, Slco2b1, Slco3a1, Slco4a1, Slco4c1, Slco5a1, Slco6d1,
Slf1, Slf2, Slfn3, Slfn5, Slfn8, Slfn9, Slirp, Slit1, Slit2, Slit3, Slitrk1, Slitrk2, Slitrk3, Slitrk5, Slitrk6, Slk, Slmap, Slpi, Sltm, Slu7, Slx1b, Slx4, Slx4ip, Slx9, Smad1,
Smad2, Smad3, Smad4, Smad5, Smad6, Smad7, Smad9, Smagp, Smap1, Smap2, Smarca4, Smarca5, Smarcad1, Smarcal1, Smarcb1, Smarcc1, Smarcc2, Smarcd1, Smarcd2, Smarcd3, Smarce1, Smc1a, Smc1b, Smc2, Smc3,
Smc4, Smc5, Smc6, Smchd1, Smco2, Smcp, Smcr8, Smdt1, Smg1, Smg5, Smg6, Smg7, Smg8, Smg9, Smim1, Smim10l1, Smim10l2a, Smim11, Smim12, Smim13, Smim14, Smim15, Smim18, Smim19, Smim20,
Smim22, Smim24, Smim26, Smim29, Smim3, Smim30, Smim33, Smim35, Smim40, Smim41, Smim43, Smim45, Smim5, Smim7, Smim8, Smn1, Smndc1, Smo, Smoc2, Smox, Smpd1, Smpd2, Smpd3, Smpd4, Smpd5,
Smpdl3b, Sms, Smtn, Smtnl2, Smu1, Smurf1, Smurf2, Smyd2, Smyd3, Smyd4, Smyd5, Snai1, Snai2, Snai3, Snap23, Snap29, Snap47, Snap91, Snapc1, Snapc2, Snapc3, Snapc4, Snapc5, Snapin, Sncaip,
Sncb, Snd1, Sned1, Snf8, Snhg11, Snhg16, Snip1, Snn, Snorc, Snph, Snrk, Snrnp200, Snrnp25, Snrnp27, Snrnp35, Snrnp40, Snrnp48, Snrnp70, Snrpa, Snrpa1, Snrpb, Snrpb2, Snrpc, Snrpd1, Snrpd2
